# Pterygium of the conjunctiva and cornea

Organism: Homo sapiens
Source: Enrichr library Rare Diseases GeneRIF Gene Lists
Set type: genes associated with a disease
Resource: https://www.ncbi.nlm.nih.gov/gene/about-generif

Genes (15):
- AQP1 (aquaporin 1 (Colton blood group))
- AQP3 (aquaporin 3 (Gill blood group))
- CD24 (CD24 molecule)
- CLDN1 (claudin 1)
- ESM1 (endothelial cell specific molecule 1)
- GSTT1 (glutathione S-transferase theta 1)
- KDR (kinase insert domain receptor)
- MIR145 (microRNA 145)
- MMP2 (matrix metallopeptidase 2)
- PRDX1 (peroxiredoxin 1)
- PRDX2 (peroxiredoxin 2)
- SERPINF1 (serpin family F member 1)
- TGM2 (transglutaminase 2)
- TNFRSF8 (TNF receptor superfamily member 8)
- VEGFA (vascular endothelial growth factor A)
